GFI1 (growth factor independent 1 transcriptional repressor) (part 5 of 5)
Homo sapiens, GTRD 20.06

Method: at least one ChIP-seq meta-cluster of the factor in the promoter, -1000 to +100 bp from the transcription start site

Bound genes, continued:
NUDT15, ENSG00000231916, AP3M2, SLC10A3, PARGP1, DZIP3, DSCC1, MYDGF, CLTB, ENSG00000213045, POLI, RWDD3, AL354813.1, ENSG00000163156, RIPK2, TMEM40, KL, ENSG00000280671, HECTD1, EPHA7, CIMIP4, FZD6, LINC01623, PRXL2A, LOC124904553,
LHX4, VPS26A, DNMT1, TMEM114, HAS2, HEBP2, IL5, LGI2, EEF1A1P45, ENSG00000237854, ATP8B3, TONSL, SMOX, AC107884.2, ING5, RPL17P13, CCSER2, KIAA0753, IL6ST, PDGFRA, HP1BP3, TMEM117, INPP5K, AC018761.3, AC079075.1,
PRKD3, RNU6-1276P, ENSG00000259132, SALL2, H2BC10, SNORD34, ENSG00000275312, CTDP1, ENSG00000275871, MTHFS, SNORA49, ENSG00000279227, EIF3G, SNHG20, PPM1M, ENSG00000280285, PNN, AC008073.1, MGST3, ACSF3, PFN2, AC006946.3, HECW2, NDFIP2, ORMDL3,
LOC124904795, MIR1227, MYL6B, CAP1, GBP5, CCDC112, SLC67A1, AC087362.2, TMEM126A, TTLL8, TXLNA, ENSG00000268153, USF3, ENSG00000270069, EIF5A2, E2F6, RPS25, ENSG00000172746, ENSG00000230980, C3, GEMIN8, NRG4, SNX27, WDFY1, FAM120AOS,
AC099329.1, RNU6-643P, SEMA4A, CHST1, LOC101927687, ADRA1B, AL645924.1, CNBD1, CLK3, AL731566.2, ADCY7, SLC4A1, SNORD45B, MLKL, FMNL2, TMEM54, LOC105372753, ZNF23, PARK7, XKR9, METTL21EP, DAB1, AC009951.5, FBXO27, TMEM167B-DT,
PDIA4, LINC01356, IGHVII-22-1, AP001476.2, C5orf63, ANKRD10, PFKFB2, VAPA, MAPK8IP1, ENSG00000279360, RPL4, TNRC6A, PROM1, TNFSF13B, TSPAN5, VPS36, TRAPPC2L, ENSG00000227803, ENSG00000261863, PDCD11, AC242842.1, AC093152.1, PNPLA4, SPTBN1, ENDOU,
LINC00685, AC078846.1, MIR3978, DNTT, SEMA4D, MTA1, ATAD5, DYNLL1, ENSG00000219039, ENSG00000250103, ADHFE1, RIMS1, RNF144A, ENSG00000243024, FOXD3-AS1, AL663074.1, TZMP1, ENSG00000279306, NPAS3, SAT1, ENSG00000258658, KCTD9, BRD7, SOX2-OT, MED1,
LRRC8B, ETF1, DYRK2, RPL26L1, DPH5, MRPS23, H4C4, HERC5, ENSG00000213026, ALKBH4, DSP, PLCD4, MOB4, CASS4, DSP-AS1, ENSG00000249307, ENSG00000213985, AC005909.1, ENSG00000213731, RSPH4A, ENSG00000242176, TLL1, DAP3, RPL23AP14, DRC10,
FUCA2, SPATS2, PKP4-AS1, TNFSF10, CFAP58, CREB3L4, ROCK2, TMEM248, CDC20B, YARS1, ZNF143-AS1, RN7SL692P, AC137834.2, POLR1G, VAMP5, SZT2, POU2F2, RPS6KL1, GNB1L, TTF1, BICD2, PRXL2B, NMNAT1, ENSG00000232202, SNX19,
RMP24P1, NFIA, SEC13, SLC5A9, ENSG00000267146, BLTP3B-DT, LINC02139, GFOD1, ARL17B, MUTYH, HSD11B2, CCAR1, LINC01943, OTULIN-DT, PJVK, ERI3, ENSG00000271576, MROH5, SETBP1, ENSG00000258457, ZNF627, LOC124902860, LYVE1, ERCC6, MX1,
MYL10, WDR46, AP3S2, TLR3, ENSG00000182921, LINC01285, TMEM18, AC007036.1, RTCA, PSMC5, STIM2, INSYN2B, SLC20A2, SSBP2, TFE3, HSD17B8, SPRED2, VPS51, RWDD3-DT, CCDC106, SORBS3, THBS4-AS1, CYB561D2, ENSG00000249085, TTYH2,
CDK6, DPP10, LINC02823, HEPHL1, NREP-AS1, C10orf90, CERT1, HCG20, VASH2, AC108142.1, ABRACL, SCO2, ENSG00000280316, TSSC4, RPF2, ELMOD2, DHPS, MIR4449, AL356311.1, CACNB1, VGF, MIR6499, PWWP3A, TMEM25, MPZ,
ENSG00000254481, SEPTIN4, RDH12, ENSG00000231027, LINC02150, ERICH2, DIO3, CLCA2, CEP57L1, RASGRP3, ZNF33A, ENSG00000271216, ENSG00000271414, ZNF638, PRDX2, L3MBTL3, LOC124902324, SLFN5, USP3-AS1, GAD1, RALGAPB, PTPN9, THOP1, PPP1R26, LINC02709,
DDB2, ARID5B, ELOVL2, ACTR6, AVPR1B, OTOP2, MIR9-3HG, RNU7-193P, LRIF1, ENSG00000254893, C1orf159, TAS2R1, CCDC82, ENSG00000259115, ZNF160, GPS2, SLC38A4-AS1, STEAP1B-AS1, DDX47, FGGY, BCAR1, AC073896.4, ELOC, EGR3, MUC17,
PTK2, FAM107A, NHLRC3, FAM111B, C17orf114, NSUN2, ENSG00000244239, AC016257.1, PEDS1-UBE2V1, PTRHD1, AP003501.1, ZNF99, ZCCHC24, SPRY4, LOC100128334, PARP2, ENSG00000279600, TNS2, RBBP6, LOC124901196, ENSG00000255966, RAD21, PRKACA, GPC5, CCT6A,
RANGAP1, ADAMTS6, HID1, KPNB1, XRCC1, ENSG00000228293, NDUFA12, RNU6-995P, CARHSP1, HDAC6, ENSG00000270427, CRK, HIRIP3, MAPK14, KCNQ2, KLF7, POLG-DT, ADPGK, ENSG00000120709, LOC105377155, TPM4, ENSG00000270136, LOC100418888, TSGA10, ERCC6L2,
LOC124905176, VWC2L, NOTCH1, EZR, ZSWIM4, EGFL8, AC006450.1, CERS4, XXYLT1, CCNG2, P4HB, CRACD, CSE1L-DT, ANAPC10, PARD6A, AMMECR1L, NELL1, CR936218.1, SKAP2, LINC01482, IFT74-AS1, PLEKHA6, ENSG00000261220, ENSG00000230866, SMG8,
RPL10A, SSH2, RPAP3, ALMS1P1, COL17A1, ENSG00000273654, AACS, PSME3, NAMPT, ENSG00000265798, ARHGAP23, C15orf61, ITPKA, EBNA1BP2, PANX1, YAP1, CTDSPL, TNS3, CA4, ECSIT, AC087481.3, ERAL1, MIR942, SPINK2, MIR3137,
ZNF445, AC012184.1, PERP, RCBTB2, ZNF567, SGK1, RNU5A-8P, ANKS1B, TRIM22, RPL39L, SCAT8, SPN, PFAS, NAPB, CSF3R, LOC105375743, NFYA, THBS1, TNIP3, INTS12, ZNF341-AS1, NCOA6, LAIR2, ENSG00000229081, DAPK2,
OSR2, LINC00189, KCTD8, NUP153, ALKAL2, PHC1, ENSG00000256632, SLC4A5, CLASRP, AC107294.3, GPR15, DPCD, CST5, DIS3L2, ENSG00000238285, TBC1D13, FAM120C, AC090559.2, CD101, ACACA, ENSG00000225297, ENSG00000250432, UBE2W, DMWD, AC069213.1,
ENTPD3, IGLV1-47, AC245140.2, CFAP100, SRCAP, AC090607.5, FBXO9, PSPH, KCNJ5, TPM1, EEF1A1P21, CA10, SV2B, ENSG00000229291, HMGCLL1, ENSG00000250716, ADAMTS7P4, ENSG00000278480, FHL3, DNM1P46, CCL3, ITGB8, SNORA84, TTC8, AC004839.2,
HIF1A, ZNF875, AP001099.1, SUV39H1, RP2, CCND3, ALG9, TPRA1, C20orf203, INSC, AC019118.2, RAN, SNORD5, ENSG00000275688, TRIM14, SERPINE2, TUBGCP2, ZFP36, RNU6-5P, MIR212, STC2, KICS2, S100A11, LOC105374971, LHFPL1,
SARM1, MLXIP, CLYBL-AS2, TTLL11, DSTYK, HEATR5A-DT, BCL2, EIF4G2, ENSG00000259589, MAGI1, MRPS9-AS2, AL137027.1, ENSG00000274798, CUL5, IMMP1L, CETN2, PDE11A, ZBTB14, SRPK1, OLFML2A, SMYD5, PIGV, AC100830.2, OTUD6B-AS1, SLC66A3,
EZH1, SRXN1, GLIS3, INTS6L, GAS6-DT, STAM-DT, BSX, AC016831.1, LYSMD4, ENSG00000271298, CCDC162P, TLR12P, PHYH, KCNC2, ATP2B3, PBX1, BCORL1, PDCD4, ENSG00000225216, MRPS7, MYCBP, B3GAT1-DT, ENSG00000269388, IL6ST-DT, AC120024.1,
TBC1D30, PEX12, NADK, RN7SKP21, LIPT2, C5AR2, DNASE2, AC010511.1, CCT2, RUBCNL, ADGRB2, ENSG00000279631, ENSG00000259707, ECH1, GLIPR2, AUTS2, RNA5SP378, SLC38A5, NANOS3, SCGB1A1, GPR15LG, PHACTR1, SPDYA, RPL7AP10, GFM2,
RN7SL346P, C3orf49, MFSD2B, RRP15, GAS2, PIK3R6, APBB2, BMAL2, BBS9, TRAJ13, ZC4H2, ENSG00000227398, MIR618, ZBTB21, ENSG00000249096, FAM185A, CAMK2D, SAMD4A, OGDH, ENSG00000258529, LINC00578, TRIM36, ENSG00000283356, RASGEF1C, SNHG16,
C8orf44, ENSG00000271741, ENSG00000272888, MTIF2, SLC9D1, DHX36, DAPK3, TMEM167B, WIPF3, ENSG00000280229, HAPLN4, CEP290, PLIN2, PCSK1, FYB2, SLC52A2, MYCBP2-AS1, ZDHHC20P3, TSTD1, VCF2, INPP5A, MAGEF1, OBSL1, CLYBL, CMIP,
ENSG00000235663, DYNLT3, TNFRSF11B, AC123912.2, EVL, PCDH17, EMSY-DT, IRF2BPL, MDM2, C11orf91, EFCAB8, CNOT10, RPS6KA1, ZNF175, SCML2, TPPP2, SFSWAP, RNF146, MIR124-2HG, SLC25A23, STX18-AS1, ENSG00000233825, ANKRD9, FABP4, PIAS3,
SNORD121B, AC080013.5, UPF2, NEDD4, TMEM242, RNA5SP482, LINC02268, HLA-DOA, AL133268.2, PANK2, RPL28, AC130895.1, ZDHHC7, ENSG00000225398, ERI1, FCHO1, SLC22A16, MRGPRX13P, SUPT6H, MSANTD2-AS1, MIIP, CDKN2C, RRM2B, MICOS10, ADAM8,
CUEDC2, UBE3A, KDM3B, RBM34, H2AX, TNNC2, ENSG00000253438, AL136368.1, ENSG00000204685, SHOX2, PPP3CB-AS1, TRAK2, APBA1, NUP98, KCNT1, ENSG00000244273, VPS9D1, PTPN11, PLA2G6, RNF138, ENSG00000264289, YAE1-DT, RRP7A, CWC22, ARHGDIA,
CROCCP2, INTS1, MAPK8IP2, ENSG00000231503, CBLL1, FPGT-TNNI3K, CREB3, LOC124906382, WDR24, ADCK2, LINC00943, ENSG00000271040, SNAP47, PCP4L1, SNORD69, ENSG00000213455, ENSG00000214900, ADGRE5, H4C1, ENSG00000273249, SLCO1A2, CHEK1, ENSG00000283208, CEP120, PATJ,
DND1, ANKRD16, NUSAP1, SLC25A27, ENSG00000229447, SNTG2, PHYKPL, SELENOF, CFAP46, APEX2, PNPLA6, CWF19L2, SLC37A3, GCNA, HNRNPU, DNAJC3-DT, AC016687.2, CLBA1, ENSG00000230155, LINC03235, C4orf36, SNX2P2, TBC1D32, ENSG00000279925, MAPK9-DT,
ENSG00000259372, CYTL1, AC022509.4, STMP1, TIMM44, CCNB3, GALNT12, ROCK1, NSMAF, GDAP1, LOC105370921, ENSG00000275294, ITGB7, TMC6, DESI2, NRDE2, SLC5A6, RBBP8-AS1, PHLDA3, RNU4-55P, USP32, CA14, MTMR3, BAG3, PCMTD2,
ZNF324B, EPDR1, NECAP1, EXPH5, HLA-E, RNF181, OCEL1, PRAME, ERBB2, CDC25A, B3GALNT1, RPL17P1, CUX2, ENSG00000236021, PEX5, AL391261.2, S1PR2, METAP1D, AVPR1B-DT, HNRNPKP3, RBP7, ENSG00000178596, CABLES1, DUSP3, IKZF3,
LINC01381, ENSG00000257906, CAPN1-AS1, IL18R1, SANBR, PIP4P2, ENSG00000259130, SLC2A9-AS1, RBM47, NOL11, HGD, RTL8A, WDR5, NAXD, PMEL, MIR22HG, TSR2, AL158071.4, SNRPG, GFRA3, MGC16275, AGBL2, Z97205.1, TDRD9, CDK17,
ENSG00000264404, ENSG00000280561, SULT6B1, IKZF5, TMEM143, MIR4636, PHF3, PTS, NKAPP1, ENSG00000248969, HNRNPA1P42, ZBTB39, RNF6, ENSG00000244573, ENSG00000259349, ROCK1P1, KCTD21-AS1, IKBIP, SUFU, ENSG00000233877, AC020612.3, AL513211.1, MMS22L, WBP2, NDUFB5,
MCM9, TYRO3, TRAV30, STYXL2, OTX2-AS1, AC004803.1, ENSG00000276486, EPAS1, SETDB1, ATP2C2, ASB8, NDFIP2-AS1, VPS13A, SYF2P2, DYNLT2, RAC2, ZNRF2, LARP1B, POLR2B, CACTIN, ENSG00000236894, SLFN11, GLI2, MTMR4, FARS2-AS2,
NPPB, AL390778.2, AMIGO2, DNM1P47, TBC1D4, TBC1D5, RNF149, LONRF3, TDP1, MIR4734, TBC1D1, CECR3, CTNNA1, CCDC28A-AS1, USP34, GCA, TLE3, APOF, SYNPO2, CCDC28B, ENSG00000226644, BMAL1, MT-TC, ENSG00000267121, TIMM29,
IRAG2, ENSG00000271251, LEKR1, AC084346.1, ASIC1, DDX19B, CD163, SCRN1, ENSG00000273129, DSCR10, ENSG00000254854, AC019131.1, MYOM2, ENSG00000248105, PPP1R35-AS1, PPM1G, RNF114, FP565171.1, FKBP10, EGF, ENSG00000250666, ATP6V0E1, PHLDA1-AS1, AADACL4, BARHL2,
BCL2L13, PARP9, MIR4434, ENSG00000283000, ST20-MTHFS, SLAMF6, XPA, OBI1-AS1, C1RL, MIR571, C1orf105, RBBP4, AC117386.2, AC103724.3, RRM1, ENSG00000270542, CD2AP, PKD2, ASB7, FAT4, LOC105375924, ZNF41, SOWAHA, SRF, TUSC2,
SLC22A20P, GRB2, SERTAD2, OR2M1P, ALG14, BIN1, HLA-B, CHST9, MIR4482, ENSG00000251123, UBAP1L, RBPMS2, AC020908.2, SFT2D1, TPCN1, ENSG00000278922, IARS1, CELA2B, ADAM29, ENSG00000124224, MYO18A, NOP14, UST, ENSG00000249112, TFCP2L1,
LINC01243, PARN, TIPE1, USP19, ENSG00000260498, AC078889.1, GBA2, ATL2, ZNF84-DT, PHLDB1, WEE1, ENSG00000276089, PEX3, AP4B1-AS1, TMEM63C, GRID1, DDX60L, ZNF514, TRIM37, PHF11, MIR17HG, OR7E47P, CBR3-AS1, ENSG00000254333, NFIA-AS1,
DPM2, SHC4, CLCN3, ENSG00000279140, ATG5, PIGU, DEAF1, LHFPL5, DNAH14, LINC02377, FAM187A, AC018695.6, SRRM3, LOC124904411, AP3S1, FMR1-AS1, SNCA, STON2, RPS5, EFNA4, DIAPH2, NAB1, AC025887.1, RWDD1, FARP2,
RNU4-2, ENSG00000248480, CNOT7, SNORA71D, LINC02945, ENTR1, ATG9A, PANDAR, ECI1, GTSF1, CES3, SOX13, LRRK2, ADAM9, SKA3, LRPPRC, MRM3, SDC4, GNAT1, HDAC11, ENSG00000226864, OTUD1, CEP55, ENSG00000234476, ENSG00000279462,
ZBTB12, ENSG00000245750, IFFO1, ENSG00000261242, LINC03140, AL137856.1, SMG1P3, AL355076.2, QPCT, NUF2, B4GALNT3, CCDC124, H2BC12, ODAD1, PIGM, GABPA, USP40, PPP4R3A, RAET1E, ENSG00000282742, PKNOX1, ENSG00000279329, ATP5MG, ENSG00000272410, FAM124A,
IPO9-AS1, SYNGAP1, ARFGEF1, DNAH2, MYCBPAP, GRK3, THAP6, HACD3, ACVR1C, TRIM26, KRT33A, HMGN1P12, MYO9B, LINC00339, LTAP1, MAMLD1, SEC22C, LOC100289091, SMC5, TRIM59, CHROMR, PIK3CD-AS1, ENSG00000255145, LRRC37A5P, LRRC42,
DNAAF4, ENSG00000257052, NPHP3, TRIM41, MIR191, NICN1, TRBV14, ENSG00000213160, NODAL, RPPH1, BIVM-ERCC5, ATAD3A, GLA, RAB3D, SSH3, ATP5MC2, ENSG00000229862, TSC2, GALNS, TEX55, ENSG00000271991, ZNF839, LOC124900410, MIR4427, LDLRAD4,
ZRANB2-DT, CHST11, SUGT1-DT, GPC2, SNX30-DT, DUS2, DRG2, MANF, DDX24, TIGD6, QTRT1, AL049780.2, TRDV3, ENSG00000258626, CAMK1D, CAPS2, RLF, UTP6, CDNF, USP33, HNRNPLL, IQCH, ZFAND5, KIF17, NIF3L1,
ZNF543, AC091045.1, EXOSC5, REPIN1, LAIR1, MRS2P1, AL355810.1, STARD6, PFDN4, TRUB1, ENSG00000267376, LINC01018, SFN, RUFY2, CEP83-DT, SNAPC2, NCAM1-AS2, PTGES2, PTPN23-DT, ENSG00000225446, AK2, CYP26B1, RAD51B, RFX3, TMEM272,
C1orf53, LCA5, BBS2, SLC17A8, SIDT1, ENSG00000273270, AL359182.1, ENSG00000271707, ENSG00000279635, DGAT2-DT, SELENOOLP, AC135050.4, LRRC77P, ENSG00000249786, DDI2, FZD3, ZSCAN21, GJC3, SERTAD3, ENSG00000257830, CEP76, ARL2BP, PARVB, TGFB2, RASSF2,
DDX41, C9orf163, ENSG00000278979, ENSG00000271714, PPM1H, ENSG00000187534, ZNF557, RNU6-1045P, S100A16, FAF2, B4GALT5, KRTAP19-2, SLC25A26, SAC3D1, RN7SKP30, TXNL1, ATP2B2, ARMCX4, ICE1, AL139193.1, ELF5, MAP4K5, HMGB1, EP400, MRPL3,
ENSG00000231881, MAP3K1, ITPR1, SNAP29, LOC100533852, LOC124904701, LRRCC1, STXBP5, GSTZ1, ENSG00000206120, ENSG00000213601, RNA5SP449, PCYT2, E2F5, MAP3K4-AS1, SPINT2, LOC105372424, TMEM71, AC108488.1, KCTD14, RN7SKP11, AC108868.1, NAGLU, ENSG00000244560, FGD6,
LINC01471, ENKD1, ENSG00000267239, PRIMPOL, H2BC15, ENSG00000228161, ENSG00000231888, ENSG00000283402, TMEM163, CRADD, UTP18, WDR74, AC092941.2, TRBV23-1, SLC6A6, HSCB, CCDC198, UCP2, ENSG00000197182, AC067751.1, EOLA2-DT, ZMYND19, NDUFAF7, SYMPK, PTENP1-AS,
ENSG00000242242, LRRC59, SERPINB13, COX6B2, KCNIP3, ST3GAL6, CYP1B1-AS1, ENSG00000270322, NR2F6, ENSG00000214455, CCR7, RPL37A, PRLHR, EVI5, LOC105378933, CTTN, RAB1A, MAFTRR, PRSS35, GNB4, CFAP157, DYNC1LI2, CLTCL1, C2orf42, SNORD84,
AC087222.1, LNCMB1, YTHDF3, BAHD1, PPFIBP1, AC009716.1, AFF4, C10orf88B, PNRC2, CERCAM, PAPSS1, BMP3, AC118653.1, RPS23, MIR557, ENSG00000258998, TOPORS, DEF6, OPTN, NOC4L, DVL3, MRPL21, BMPR2, MIR4682, PIP4K2C,
NHSL3, CTTNBP2NL, DUS3L, ZNF335, DHX16, BLOC1S5-TXNDC5, BPGM, KLHL26, MBD3L1, MIR208B, MCM10, VPS35, LGALS3, SYT11, ERVK3-1, LYPLAL1-DT, TPCN2, NPC2, ELAVL1, LINC02408, CTDSPL2, ZBED8L, SUGT1P4-STRA6LP-CCDC180, AL031600.3, IFI16,
HMGB3P29, TMEM106A, KLK8, PRKACB, AL137009.1, TMEM184B, HIPK1, RNF166, RAB2A, ABCF2, CDCA3, PCNX3, TIGIT, ENSG00000275468, RPP21, ENSG00000267699, NEUROD2, KBTBD4, ENSG00000224079, SLC1A7, KATNAL1, RRP12, BDH1, ENSG00000229999, SH2D5,
SLAMF7, IZUMO1R, GLMN, ENSG00000146521, PIR, UBE2F-SCLY, NDUFS4, AL031705.1, LIN54, SLC35A3, SPINT1, TRAPPC3, RN7SL752P, AC079610.1, IP6K2, SEPTIN1, TCAIM, RNU6-163P, WBP4, PSAT1, SLC4A3, MED17, RAD9B, HELZ2, USP11,
SERINC5, GALNT1, ABCB4, CLOCK, ECT2, CACNB2, LTBP2, AC009248.2, PIGH, TTC9C, DHRS13, WDR20, AC127024.2, RN7SL305P, TTC39B, ENSG00000280157, ENSG00000251535, ZFHX2, RPL34P21, TFG, CLASP2, ATP6V1G2, AFG2A, IMPA2, BOLA3-DT,
PROC, AL157392.3, SENP6, COG1, AL356859.1, ZNF16, GIMAP1, ENSG00000254348, ENSG00000231856, FNDC1, LOC100129923, PRDM6-AS1, CNIH1, RNU4-9P, AC025162.1, OXLD1, EIF3B, FNIP1, DLG2, ENSG00000278734, SLC19A1, NF1, CLCF1, PIK3R1, FBXO7,
ACO2, TMEM254, ZCCHC2, NRSN2, FAM86HP, CCDC194, RPL21P123, LINC01506, HMGA2, U2AF2, MASTL, VCPKMT, ENSG00000254010, JAK1, NAPG, ENSG00000213003, ENSG00000278778, TMEM14B, CTSD, LINC02232, BORCS7, MPHOSPH8, LIPT2-AS1, CALN1, ENSG00000158747,
IL1R2, ENTPD7, OR5C1, ANO10, CHST10, ZNF582, CPNE8, TMEM185A, CD109-AS1, C3orf38, ADRA2A, ENSG00000271938, MAPK3, ENSG00000249372, MAGEH1, THBS3, COG3, TECR, STAT2, PIK3R2, GNA11, BTBD2, RPP38, ENSG00000260526, FRY,
GINS2, DERL2, ACAD10, ALKBH6, LAMA3, DNAAF3, ENSG00000264345, AC131238.1, ENSG00000272692, RNU6ATAC27P, LOC101927588, SMIM10L1, ENSG00000228286, RNA5SP456, POP5, AL592078.1, KLF3, CMKLR1, EIF5, CEMIP, MRPS15, WBP1, INSIG2, ZFC3H1, TNFRSF10A,
DHRS1, FLJ13224, RPS20P15, SLC22A2, TOR1AIP1, CELF2-AS2, ACVRL1, MRPL17, BSN-DT, MIA2-AS1, ENSG00000256984, SLC25A3, AHDC1, LOC100507250, SYNJ2BP-COX16, WDR59, WDR36, DNAJA3, SETD5, WDR77, ICAM3, DHH-AS1, ENSG00000235683, CYTIP, TTC36-AS1,
SPON2, INTS5, LOXHD1, TMED1, LINC01572, ADCY9, TIGD2, RNU6-563P, RBBP9, MXD1, VDAC1, RNA5SP444, ZNF678, ZBED5, ERBB4, TCEAL1, ENSG00000280299, AC005379.1, SUPT20H, CCPG1, ENSG00000246889, ZNF141, AGO3, CLPB, NTNG2,
CC2D1A, SNHG1, MIR7854, NPHP3-AS1, AL591848.3, ENSG00000263809, CDC26, GOLGA4, TRIM23, ELOVL6, RGS2, PTPN2, OSGEPL1, SH3RF2, MYEOV, CD86, PGLS-DT, RPL7, ZDHHC1, SAAL1, AJUBA, UTP15, NDUFA11, RNA5SP208, IGHMBP2,
NT5DC2, PNLIPRP2, ENSG00000269139, C8orf76, AC093702.1, RDH13, LDLR, ENSG00000258476, STAT3, PRMT5, LGI1, SPATA33, BCAR3, SIRPB1, AKAP13, PIM2, RAPGEF5, DUSP16, ZNF689, MSL1, SPG21, RPS19BP1, SH3BP5L, H3C12, ENSG00000244513,
ANKRD22, RNF214, AC083843.2, SYNDIG1L, FOXO3, RFX5, LGMN, ITM2A, LIG1, AL117332.1, AP000282.1, LGALS4, ARHGAP12, CLDN16, PRMT3, SUPT7L, AGBL1, HRAS, ENSG00000238755, ENSG00000258311, AC099524.1, RPS3AP32, TSR1, CDH16, ENSG00000219986,
HDAC8, CAPN15, SPATS2L, DDAH2, LINC01890, WDHD1, ASS1, AL121944.1, CUBNP1, EXOC1, CLPTM1, ENSG00000279621, DGKH, SLC43A2, CCNYL2, AL691482.3, CHIT1, CPNE2, TATDN3, CLCN7, ENSG00000215418, ARID1B, RNA5SP283, CTNNA1-AS1, Z98752.4,
CHORDC1, C3orf52, FAM168A, RHOBTB3, DUSP23, RAB17, PCLAF, AC023389.1, AC008121.2, ERMN, AP001107.5, ENSG00000232104, BIN2, ENSG00000259296, MMUT, KDSR-DT, ZBED11, SLC25A10, ENSG00000251521, TSC22D4, LINC01124, ENSG00000259512, EME1, UNC50, NME2P2,
EID1, ST8SIA5, TMEM144, CCT6P1, LSM3, SGTB, EHBP1, HDAC2, ENSG00000220370, SCMH1, ENSG00000227508, CHCHD1, ICMT, DGKE, NRP2, TNFAIP8, NREP, PDHX, RNU6-2, PSMG1, MS4A14, STXBP6, SLCO5A1, TMEM160, KIF14,
AC091544.7, ACSL1, PEG10, PEX10, SYCE3, GTPBP2, AC089999.1, CLUHP3, AL356055.1, RPA1, FYCO1, MOB3A, ACOT13, ENSG00000228917, PLXDC1, CENPW, SLA2, MRTFA, BMP2KL, CHI3L2, MCOLN1, MIR760, RN7SL159P, AL356414.1, CYSLTR1,
ENSG00000236030, CKM, ARL8A, UBR3, ENSG00000253841, ENSG00000267317, CETP, CRIP2, FAM174A-DT, TECPR1, POPDC3, AC105384.1, PSAP, APOBEC3G, NFATC1, MUL1, LOC124900246, LINC01526, USP51, RPL17, CCNL1, TNNI2, ENSG00000141858, ST8SIA1, LOC124900414,
CALCB, ENSG00000248587, MED28P6, RHOBTB2, OGFOD2, ZNF45, ANGPT1, DET1, FAM13B, EIF3J-DT, ENSG00000188850, APBB1IP, CPSF7, SEMA3C, ARHGEF3, ENSG00000279821, ENSG00000279407, LINC02285, MPHOSPH6, SLCO3A1, ZDHHC24, ENSG00000175170, LACTB2, TRAV12-1, GK2,
PIWIL4, LNX1-AS1, IGF2BP2-AS1, MIPEP, AC135178.4, UAP1L1, FCER2, TPT1P5, RNA5SP178, S100A14, GCSAM, TBK1, MEIKIN, FLII, PIGO-AS1, AKAP19, AP5S1, GPNMB, PPARGC1A, AC068189.1, ALG10, LNC-LBCS, AP1AR, MIR128-2, ENSG00000231513,
HMGN3, KIFAP3, DCAF8, ENSG00000232407, DAB2, GREB1L-AS1, AC025187.1, ENSG00000231711, ZNF670, IQCF5-AS1, ARHGDIB, COBLL1, YIPF3, INSM1, GANC, FUBP1, PRRG2, TEN1, ZNF606, RAB6C, RRP1, FANCA, ENSG00000273062, RASAL1, GNA13,
LEMD2, ENSG00000269471, RNA5SP242, BMI1, PALLD, GNMT, TUT4, ATF7, ENSG00000224786, KCNN4, GNPTG, RNU2-17P, ENSG00000231626, LRP3, KAT6B, LOC124900268, PIK3R3, AL049870.3, PPP1R13L, CD244, HIF1AN, ZNF292, ADGRL3, ENSG00000236307, ENSG00000166848,
LINC02168, SPTBN4, RPS7P1, RNASE4, ENSG00000279977, ENSG00000213409, AC005479.2, PMP22, HEXIM2, LEO1, ANKAR, CCDC92, ENSG00000276718, DYNLT5, ENSG00000230313, MPC1, AC009154.1, ILRUN-AS1, ZNF546, HHEX, AC064805.1, ASAP1, PPP1R1C, DKK1, COX10-DT,
LAMP3, AC007375.3, MIR1207, VEGFA, PDP2, RNA5SP105, TKTL1, CLN6, PTPRD-DT, ENSG00000224032, HOXB-AS4, VN1R90P, LOC101929657, VAMP3, NFATC4, ZNF439, SPSB1, NAA16, DIAPH1-AS1, PIWIL4-AS1, CNDP2, SNORD70, LIMK1, RNF103, WDR41,
ZNF284, PCOLCE, KHNYN, TAF1D, MGRN1, MT-TH, MCFD2, LRRC27, INO80B, AVPI1, ENSG00000230039, NFKBIB, AL034548.1, SEC61G, RNY4, HLF, GTF3C4, GIMAP7, SLC25A30, RHEB, RAB3IP, INTS6-AS1, AP001062.2, ENSG00000274430, RBL2,
MIR5588, PAQR9, SACM1L, AP001160.2, RNU6-755P, ENSG00000237874, SPMAP2L, B3GALNT2, MT-TN, ZCCHC17, CFAP70, ZYXP1, TMEM165, AF107885.2, MIR4531, CNOT4, TBC1D14, AC103691.2, ENPP1, CNRIP1, ZNF420, EIF4B, MAPK11, LINC03066, MIR196A1,
COMMD6, AC104170.2, AC103726.2, ENSG00000273217, SOAT1, RPL31P7, ZFYVE9, RTN4IP1, NCOA4, SLC5A5, TNFRSF10C, UBE2Q2P2, E2F7, CAB39L, ZGPAT, RBM20, DZANK1, ENSG00000228998, ENSG00000228709, HERC4, CHTF8, SMYD3, GLS, TIMD4, NUDT9,
CASP7, ENSG00000270316, TPD52L2, ENSG00000253273, IRAK4, SNX21, MAP1LC3C, ENSG00000279229, ENSG00000223458, ZC3H10, MGA, TRIM32, ETV5, AC022973.4, FLT4, ABL2, SLC35C1, MAN1B1, AC023983.1, TPBG, CDK18, HINT2, ENSG00000279036, ENSG00000267618, MPL,
FBXO32, ENOX1, DNAJC8, SEC22A, LOC400622, SNORD26, LOC105370103, RNA5SP18, EDRF1-AS1, IL20RA, VDAC3, AMD1, HECA, ENSG00000226577, ADAM32, TAOK1, ENSG00000233542, AP001458.1, Z97653.1, THAP12P10, TRAF2, TDRD10, ENSG00000232412, STK32B, THAP7,
ENSG00000273272, DONSON, OARD1, CRABP2, NOC3L, LPCAT2BP, CYB561A3, LINC01703, SYNJ2BP, ZBTB34, H3P34, MARCKS, ALDH7A1, TMEM209, TMEM275, MAT2B, CEP295, FTO, ENSG00000255234, SSB, DGCR5-1, RUSF1-DT, KTN1-AS1, RIOK3, KNOP1,
SBF2, SRPK2, NSUN3, TTLL6, MIR6880, ARPC4-TTLL3, DCUN1D5, CSNK1G2, RPS27P16, ENSG00000254812, AC114271.1, AOPEP, WAC, AC093732.2, FBXW2, LUCAT1, PRDX6, AC015911.2, GORASP1, AC102941.1, RIMOC1, ENSG00000279125, ENSG00000257252, ENSG00000232480, MSI2,
IPCEF1, PAXIP1, NEBL, AC074044.1, DPY19L4, NQO2, PRPF3, DIPK1A, ENSG00000253266, EIF2A, TRAP1, C16orf46, ENSG00000255899, ANKRD36BP2, CLDN23, ENSG00000232739, NPM1, AC137579.1, RIN3, CDS2, AC104316.2, MZT2A, FYN, ENSG00000260340, MIR584,
RECQL5, ARRDC4, ZNF704, ENSG00000226803, ANKRD28, GGCTP1, ZKSCAN1, ENSG00000273189, MLLT6, KLHL20, LOC105372165, ANKS1A, RPS12, GABPB1, NOPCHAP1, PLSCR2, ENSG00000225336, MTTP, NACC2, MKLN1-AS, RPS2P16, COL12A1, MARVELD1, PLD4, LINC01736,
PLK1, CCN3, RPS6KA2, PXMP2, GEMIN6, VRK3, ENSG00000158169, HSF2BP, SNORD118, Metazoa_SRP, REXO1, ARHGDIG, ENSG00000231095, SPCS1, SLC15A3, ACD, TMEM213, AC105390.1, ODAD4, FEZ2, TINF2, ENSG00000226273, LOC124904152, CTC1, ENSG00000225670,
PPIE, RNU7-97P, AL445223.1, SMC4, ZC3H3, CLP1, AC027373.1, ANKRD31, ENSG00000270714, DHX15, RNU6-507P, RDUR, SRD5A1, SNORA65, PSMB1, ENSG00000215900, AC018690.1, ARFIP1, CCDC69, C12orf43, GHRL, ENSG00000178636, ENSG00000261458, CDK7, HSF4,
TXLNB, AC060234.3, MAFA, CPEB2, ENSG00000271853, WNT5B, UBL3, CKAP2-DT, METTL21AP1, ENSG00000280444, SIDT2, DGKZ, PPP1R37, EEF1A1, SLC25A20, STEAP4, AL031665.2, FAM184A, RAE1, HPCAL4, LINC01140, ENSG00000230641, GLYATL1-AS1, LINC02590, LGALS12,
HSPA13, DGAT1, CALB1, LRSAM1, ARHGAP29, FBXL5, RAB5A, NSA2, LMF2, ENSG00000227248, LINC00609, NKX6-1, RCL1, HSPA4L, ATAT1, ZNF106, PRPF38B, IL10RA, TAPT1-AS1, NUP85, AC008897.2, LOC105371062, PARPBP, LINC02317, AC022400.2,
DPEP2, NDUFB2, FAM199X, SEPSECS, KEL, NDUFB9, ENSG00000283186, SNAI2, ENSG00000232851, ARHGAP21, ATAD2B, MYRF, CCDC47, ENSG00000257405, UGP2, KRABD3, TSLIG1, ZNF236-DT, ZBTB37, TXNRD3NB-1, NUP50, PSMA4, ENSG00000249283, BPIFA2, HYMAI,
MRPL27, NCAPH2, MRPS10, ENSG00000254607, AOX2P, STK33, CTNNBL1, MGAT5, SELENOI, C12orf42, ENSG00000226853, ENSG00000265907, RUSC1, NR2C1, TRAPPC6A, POMP, MIR5091, KIF26B, AC007349.2, SNU13, SMAD4, CDC14B, PRDM16, CDC6, CYREN,
NDUFS3, ENSG00000258790, IGKV6-21, FAXDC2, SH3YL1, NUBP1, AL109945.1, ZNF770, ENSG00000247324, TBC1D19, ACAP3, PISD, UNC5CL, FKTN-AS1, ACSBG1, FANCD2, FKBP15, CLTA, SERPINH1, CPOX, SNX5, ZNF687, TRBV7-3, APRG1, SEC62,
ENSG00000235449, LINC01339, TEX35, CREBBP, XK, ENSG00000279001, PINK1, MCU, P2RX4, ENSG00000244061, POLR3A, UBXN10, AL669970.2, ZNF436-AS1, AC069234.5, ENSG00000280852, PDLIM1, MIR193A, LINC00523, ABI1, AL121772.3, SLC17A7, AL390961.1, AC005342.1, TAPT1,
ENSG00000249216, PSMG3, DAGLA, AC021188.1, DPH2, ENSG00000259843, FAT1, KLC1, CA2, MGME1, TREM1, BMP1, ZSWIM9, ZNF670-ZNF695, LINC01304, LGALS9, LINC03146, ENSG00000231770, CYC1, CDKL4, AL049594.1, CNR1, CYB5R2, SIRPB2, AC005779.1,
CREM, ABR, PDXDC1, B3GALT9, SENP1, KANSL1L, CSKMT, FAM181B, TENM2, MIR4673, PPM1B, MLH3, AC015849.2, MVB12B, CSNK1A1, RAPGEF4-AS1, ENSG00000260000, BNIP2, KBTBD11-AS1, DEDD, AC091493.1, GIPC3, NFKBIZ, LINC00877, ITGB1BP1,
CHIC2, ZBTB44, ENSG00000233723, ITGA10, CCNF, FARS2, CYB5R4, GIT2, RPS2, ZACN, GRM7-AS3, ENSG00000216519, SF3B6, ARHGAP42, ZFP30, PAFAH1B1, RNU6-772P, SLC35A2, RNLS, TSEN34, SPRED1, RNU6-24P, PMPCA, COXFA4L3, IDS,
AC138932.5, TUBG1, ARHGEF17, ENSG00000223475, MIR5087, RNU6-392P, RALA, DISP3, LINC02643, MARK3, ENSG00000236352, BTBD19, SLC12A8, NKAIN3, TGDS, MIR3074, TMEM161B-DT, PPP4R1, ENSG00000253379, CTXN1, PPP2R5B, PLCG1, C7orf25, LTB4R, DPP10-AS1,
IRAG1, AC068389.2, TMEM17, ZNF354B, CXCL3, PSMA2, SDAD1P1, PLEKHA8P1, MYOZ1, TMEM87A, RNF126, POLD3, ENSG00000214796, AL731575.1, STXBP1, TTC28-AS1, ARV1, GTPBP8, COQ10B, UNC93B1, PHF20L1, GRAMD1A, RIMKLB, AP001107.2, LINC00856,
HS3ST5, DENND2C, SOCS1, PXK, LINC01497, FABP3, NEMF, HECTD4, GAS1, POGK, HPGD, TRAPPC2B, SNPH, OSBPL3, DDX42, MIR4463, BRSK2, GSTA4, MIR7106, LINC01904, PPIB, COA6, CADM1, PCYT1A, CASTOR3P,
AC011507.1, ENSG00000256073, PTPRJ, RALGDS, BRD4, VWA8, EDIL3, ADPRM, PLCE1, PEG13, HMGN4, MRPL2, SLC6A17, PPP2R1A, C8B, NDUFA5, HPDL, GLIPR1L1, EBLN3P, WDR81, EMC4, CSNK2A2, ENSG00000233203, BLACE, PMPCB,
VGLL4, MIR4737, KIN, SUSD3, ERCC1, MT-ND6, AGK, ENSG00000273750, KIAA1671, CTH, CYBC1, RNU6-740P, VOPP1, BLOC1S2, PPIL6, AC091231.1, AL049840.3, LINC02380, ENSG00000233703, CDK13, MRC2, NPC1, LINC02777, CNTLN, BSDC1,
NIN, ENSG00000237174, PPP6R2, Z83851.2
